Organism: Gallus gallus
Source: Gene Ontology annotations
Aspect: molecular function
Evidence codes: IEA electronic annotation

Genes annotated directly (2):
- AMER1 (APC membrane recruitment protein 1): enables, IEA
- LRRK2 (leucine rich repeat kinase 2): enables, IEA

GO term: beta-catenin destruction complex binding
Binding to a beta-catenin destruction complex.
Identifier: GO:1904713
Synonyms: APC-Axin-1-beta-catenin complex binding; Axin-APC-beta-catenin-GSK3B complex binding; BDC binding; beta-catenin degradation complex binding
Parent terms: is a protein-containing complex binding
